Phenotype: cysteine-type endopeptidase inhibitor activity involved in apoptotic process
Species: Danio rerio
Database: ZFIN single-gene phenotypes, by affected structure or process
Description: Binds to and stops, prevents or reduces the activity of a cysteine-type endopeptidase involved in the apoptotic process.
Identifier: GO:0043027
Parent terms: is a cysteine-type endopeptidase regulator activity involved in apoptotic process
Aspect: molecular function

Genes whose perturbation gives this phenotype (1):
- mdm2 (MDM2 proto-oncogene): (decreased efficacy) mdm2<sq26/sq26> ZDB-PUB-150311-20; (decreased efficacy) mdm2<sq28/sq28> ZDB-PUB-150311-20; (decreased efficacy) mdm2<sq25/sq25> ZDB-PUB-150311-20; 1 more
